regulation of nuclear-transcribed mRNA catabolic process, nonsense-mediated decay
Sus scrofa, Gene Ontology annotations

Any process that modulates the frequency, rate or extent of nuclear-transcribed mRNA catabolic process, nonsense-mediated decay.

Identifier: GO:2000622
Synonyms: regulation of mRNA breakdown, nonsense-mediated decay; regulation of mRNA catabolic process, nonsense-mediated; regulation of mRNA catabolism, nonsense-mediated; regulation of mRNA degradation, nonsense-mediated decay; regulation of nonsense-mediated mRNA decay; regulation of nuclear mRNA catabolic process, nonsense-mediated decay
Parent terms: is a regulation of mRNA catabolic process
Regulates: regulates nuclear-transcribed mRNA catabolic process, nonsense-mediated decay
Child terms with annotated genes: negative regulation of nuclear-transcribed mRNA catabolic process, nonsense-mediated decay (6)
Aspect: biological process
Evidence codes: IEA electronic annotation

Genes annotated directly: involved in, IEA (4):
- CASC3 (CASC3 exon junction complex subunit)
- EIF4A3 (eukaryotic translation initiation factor 4A3)
- MAGOH (mago homolog, exon junction complex subunit)
- RBM8A (RNA binding motif protein 8A)

Further genes annotated to more specific terms (6):
- APOBEC1 (apolipoprotein B mRNA editing enzyme catalytic subunit 1)
- DHX34 (DExH-box helicase 34)
- NBAS (NBAS subunit of NRZ tethering complex)
- PABPC1 (poly(A) binding protein cytoplasmic 1)
- A1CF (APOBEC1 complementation factor)
- UPF3A (UPF3A regulator of nonsense mediated mRNA decay)
